Gene list: 20521089-Table2
Species: Homo sapiens
Database: Harmonizome dataset GeneSigDB Published Gene Signatures
Study: PMID:20521089
Link: http://genesigdb.org/genesigdb/signaturedetail.jsp?signatureId=20521089-Table2
Set type: PubMedID
Association: gene-PubMedID associations by PubMedID of publication reporting gene signature
Measurement: association by data aggregation

Genes (53):
- AZGP1 (alpha-2-glycoprotein 1, zinc-binding)
- SULT1A3 (sulfotransferase family 1A member 3)
- ARHGAP8 (Rho GTPase activating protein 8)
- CNNM4 (cyclin and CBS domain divalent metal cation transport mediator 4)
- DDR1 (discoidin domain receptor tyrosine kinase 1)
- DRAP1 (DR1 associated protein 1)
- MYO5C (myosin VC)
- NMT2 (N-myristoyltransferase 2)
- F11R (F11 receptor)
- AXL (AXL receptor tyrosine kinase)
- TJP3 (tight junction protein 3)
- NHERF1 (NHERF family PDZ scaffold protein 1)
- MB (myoglobin)
- DLG3 (discs large MAGUK scaffold protein 3)
- PADI2 (peptidyl arginine deiminase 2)
- ZHX2 (zinc fingers and homeoboxes 2)
- CAVIN1 (caveolae associated protein 1)
- CLDN4 (claudin 4)
- SH2B3 (SH2B adaptor protein 3)
- LHFPL6 (LHFPL tetraspan subfamily member 6)
- VTCN1 (V-set domain containing T cell activation inhibitor 1)
- PROCR (protein C receptor)
- LDAF1 (lipid droplet assembly factor 1)
- GSDME (gasdermin E)
- FOSL1 (FOS like 1, AP-1 transcription factor subunit)
- TGFB1I1 (transforming growth factor beta 1 induced transcript 1)
- EPCAM (epithelial cell adhesion molecule)
- ERBB3 (erb-b2 receptor tyrosine kinase 3)
- ZEB1 (zinc finger E-box binding homeobox 1)
- RBM47 (RNA binding motif protein 47)
- PLCH1 (phospholipase C eta 1)
- ERBB2 (erb-b2 receptor tyrosine kinase 2)
- EVI2A (ecotropic viral integration site 2A)
- SELENBP1 (selenium binding protein 1)
- GRHL2 (grainyhead like transcription factor 2)
- SHANK2 (SH3 and multiple ankyrin repeat domains 2)
- ELF3 (E74 like ETS transcription factor 3)
- CRABP2 (cellular retinoic acid binding protein 2)
- EFHD1 (EF-hand domain family member D1)
- BCL9 (BCL9 transcription coactivator)
- SPINT2 (serine peptidase inhibitor, Kunitz type 2)
- NIPSNAP1 (nipsnap homolog 1)
- PRSS8 (serine protease 8)
- SPINT1 (serine peptidase inhibitor, Kunitz type 1)
- INHBB (inhibin subunit beta B)
- IGSF3 (immunoglobulin superfamily member 3)
- ESRP1 (epithelial splicing regulatory protein 1)
- RAB25 (RAB25, member RAS oncogene family)
- ANK3 (ankyrin 3)
- ZNF217 (zinc finger protein 217)
- EMP3 (epithelial membrane protein 3 (MAM blood group))
- MPP1 (MAGUK p55 scaffold protein 1)
- FBN1 (fibrillin 1)
